# phospholipase C activator activity

Organism: Bos taurus
Source: Gene Ontology annotations
Aspect: molecular function
Evidence codes: IEA electronic annotation

Binds to and increases the activity of the enzyme phospholipase C.

Genes annotated directly (2):
- HRAS (HRas proto-oncogene, GTPase): enables, IEA
- PDGFRB (platelet derived growth factor receptor beta): enables, IEA

Identifier: GO:0160185
Parent terms: is a phospholipase activator activity
